Gene list: TG(18:1(9Z)/20:5(5Z,8Z,11Z,14Z,17Z)/18:3(6Z,9Z,12Z))
Species: Homo sapiens
Database: Harmonizome dataset HMDB Metabolites of Enzymes
Link: http://www.hmdb.ca/metabolites/HMDB50227
Set type: metabolite
Association: protein-metabolite associations by manual literature curation
Measurement: association by literature curation

Genes (34):
APOC3, CPT1B, CPT1A, LPL, LIPF, P4HB, PNPLA3, PNLIPRP1, MOGAT1, APOE, MTTP, LIPA, LIPE, PNLIPRP2, PNPLA4, CPT2, APOA1, LIPC, CETP, CEL, PNLIP, PLB1, MOGAT2, DGAT1, MGLL,
APOA5, APOB, CES1, MOGAT3, APOA4, CD36, SLC27A1, LIPG, DGAT2
